Alpha-2-macroglobulin
Homo sapiens, Harmonizome dataset InterPro Predicted Protein Domain Annotations

Link: https://www.ebi.ac.uk/interpro/entry/IPR001599
Set type: protein domain
Association: protein-protein domain associations by sequence similarity to domain signatures
Measurement: association by computational motif search

Genes (8):
A2M A2ML1 C3 C4A C4B_2 C5 CD109 CPAMD8
